Organism: Caenorhabditis elegans
Source: WormBase anatomy annotations

Genes expressed here (4):
- egl-18 (Putative transcription factor egl-18): WBPaper00004833
- elt-6 (Transcription factor elt-6): WBPaper00004833
- hcp-3 (Histone H3-like centromeric protein hcp-3): uncertain, WBPaper00005281
- ten-1 (EGF-like domain-containing protein;Teneurin-1;Tox-GHH domain-containing protein): WBPaper00025239

Structure: ABprpaappppp
embryonic cell
Identifier: WBbt:0006709
Parent terms: is a apoptotic cell; is a embryonic cell
